Organism: Rattus norvegicus
Source: Gene Ontology annotations
Aspect: biological process
Evidence codes: IBA biological aspect of ancestor; IEA electronic annotation; ISO sequence orthology; ISS sequence or structural similarity

Genes annotated directly (8):
- Ercc1 (ERCC excision repair 1, endonuclease non-catalytic subunit): involved in, IEA
- Hdac8 (histone deacetylase 8): involved in, ISO
- Lmna (lamin A/C): involved in, ISO
- Mcrs1 (microspherule protein 1): involved in, IEA
- Myc (MYC proto-oncogene, bHLH transcription factor): involved in, ISS; ISO
- Slx1b (SLX1 homolog B, structure-specific endonuclease subunit): involved in, IEA
- Smg1 (SMG1, nonsense mediated mRNA decay associated PI3K related kinase): involved in, ISO
- Ylpm1 (YLP motif containing 1): acts upstream of or within, ISO | involved in, IBA

Genes annotated directly: involved in, IEA; ISO (4):
Smg5, Smg6, Terf2, Upf1

Further genes annotated to more specific terms (88):
Pif1 Ino80c Hnrnpa1 Pot1 Rad50 Uchl5 Actr8 Ten1 Klf4 Mapkapk5 Fbxo4 Hnrnpa2b1 Wrap53 Pot1b Ppp1r10 Actl6a Stn1 Xrcc4 Atm Pkib Ctnnb1 Ino80d Nfrkb Slx4 Mapk1
Gnl3l Cct4 Hnrnpd Src Tinf2 Nabp2 Nek2 Nek7 Acd Naf1 Exosc10 Gch1 Tp53 Mre11 Cct5 Mapk3 Nbn Hnrnpc Atrx Map3k4 Dhx36 Hnrnpu Yy1 Terf1 Pnkp
Tnks Rtel1 Ercc4 Sirt6 Tcp1 Tfpt Cct7 Dcp2 Mapk15 Xrcc5 Tent4b Pml Pinx1 Ankrd66 Nat10 Ruvbl2 Map2k7 Prkcq Dkc1 Cct3 Ctc1 Ino80b Aurkb Ino80 Tnks2
Ruvbl1 Gnl3 Cct8 Xrcc1 Cct6a Terc Cct2 Parn Atr Parp1 Nvl Ptges3 Actr5

GO term: regulation of telomere maintenance
Any process that modulates the frequency, rate or extent of a process that affects and monitors the activity of telomeric proteins and the length of telomeric DNA.
Identifier: GO:0032204
Parent terms: is a regulation of chromosome organization; is a regulation of DNA metabolic process
Regulates: regulates telomere maintenance
Child terms with annotated genes: negative regulation of telomere maintenance (36); positive regulation of telomere maintenance (70); regulation of telomere maintenance via recombination (1); regulation of telomere capping (15); regulation of telomere maintenance via telomere lengthening (51); regulation of t-circle formation (6); regulation of telomere maintenance in response to DNA damage (19); regulation of telomeric loop disassembly (4)
